Disease: Opsoclonus-Myoclonus Syndrome
Species: Rattus norvegicus
Database: Rat Genome Database disease ontology annotations
Description: A neurological condition that is characterized by uncontrolled rapid irregular movements of the eye (OPSOCLONUS) and the muscle (MYOCLONUS) causing unsteady, trembling gait. It is also known as dancing eyes-dancing feet syndrome and is often associated with neoplasms, viral infections, or autoimmune disorders involving the nervous system.
Identifier: DOID:9001087
Synonyms: Dancing Eyes Dancing Feet Syndrome; Infants Myoclonic Encephalopathies; Infants Myoclonic Encephalopathy; Kinsbourne Syndrome; Myoclonic Encephalopathy of Infants; Opsoclonus Myoclonus
Parent terms: is a ocular motility disease; is a syndrome; is a Nervous System Paraneoplastic Syndromes; is a Myoclonus
Evidence codes: ISO sequence orthology

Genes annotated directly (2):
- Pomc (proopiomelanocortin): ISO from CTD PMID:1318289
- Scnn1b (sodium channel epithelial 1 subunit beta): ISO from ClinVar
